DNA polymerase binding
Homo sapiens, Harmonizome dataset GO Molecular Function Annotations 2023

Interacting selectively and non-covalently with a DNA polymerase. (Gene Ontology, GO_0070182)

Link: http://amigo.geneontology.org/amigo/term/GO:0070182
Set type: molecular function
Association: gene-molecular function associations from curated gene annotations
Measurement: association by literature curation

Genes (20):
ACD CDK2AP1 CDT1 FANCD2 FANCI HMGB1 HSP90AA1 HSP90AB1 LONP1 NABP2 NAT10 NHEJ1 PAXX PCNA POLG2 PTGES3 RAD51 RTEL1 SMARCA4 SMG6
